Disease: long QT syndrome 15
Species: Xenopus laevis
Database: Alliance of Genome Resources disease annotations
Description: A long QT syndrome that has material basis in dominant inheritance of mutation in the CALM2 gene on chromosome 2p21.
Identifier: DOID:0110656
Synonyms: LQT15
Parent terms: is a autosomal dominant disease; is a long QT syndrome
Evidence codes: IEA electronic annotation

Associated genes (2):
- calm2.L (calmodulin 2 (phosphorylase kinase, delta) homeolog L): implicated via orthology, IEA based on CALM2 (Hsa)
- calm2.S (calmodulin 2 (phosphorylase kinase, delta) homeolog S): implicated via orthology, IEA based on CALM2 (Hsa)
